Organism: Homo sapiens
Source: Enrichr library Rummagene kinases
Set type: gene sets mined from supplementary tables of open-access papers
Resource: https://rummagene.com/

Genes (176):
DNM1, RP1, SPATA7, PRKCA, ROM1, GUCY2D, GNB5, KIFAP3, PDE6A, FNTB, CNGB1, NUP42, SDCCAG8, BBS4, GUCA2B, USH1G, GUCA1B, PDE6B, ASRGL1, NPHP4, ARL3, RIMS2, IFT20, PTPRK, CPLX3,
CNGA3, MPP4, GPR52, TMEM237, RDH12, FAM161A, CHURC1-FNTB, CALM1, MAP1B, LYAR, CACNB2, PRPH2, HSPA8, IFT52, SLC24A1, MYO5A, VCAN, MAP1A, RAB27A, AHI1, PPEF2, CDS1, KCNE2, MYRIP, IFT122,
CETN3, CNGA1, GPR88, PDE6C, GUK1, FNTA, USH1C, DNM2, CETN1, GUCA1A, IFT140, AIPL1, IQSEC1, KIF17, MYO3A, RIMS1, TRPC3, RCVRN, UNC119, CAMKMT, METAP1, PCDHB8, INHA, NAPEPLD, SLC24A2,
NMT1, TTC8, GRK4, MYO3B, CPLX4, SLC1A7, DNM3, REEP6, PDE6H, GNAT3, PTGS1, ATP8A2, PKM, CDHR1, WDR19, ENO2, GNA11, RD3, CROCC, USP45, ATP1B2, KIF3A, CEP290, WHRN, BBS7,
DRAM2, RHO, PCDHB13, EGFLAM, PDC, BSN, TULP1, IFT88, OPN1SW, RGS9BP, NXNL1, GRK1, CTBP2, CRB1, CEP250, RGS9, ADGRV1, CDS2, PROM1, CERKL, USH2A, CIB2, PCP2, ATP1A1, CCDC66,
ABCA4, RDH8, RP1L1, RAPGEF4, METAP2, DLG4, IQSEC3, DHRS3, LRIT1, MAK, IMPG2, NPHP1, CDH23, PDE6D, LCA5, GNAQ, NMT2, PHLPP2, HNF1A, ARRB1, CABP4, PEX6, GNAT1, RPGRIP1, RRH,
PLEKHB1, PCDHB15, IQCB1, CNGB3, IMPG1, TOPORS, GUCA1ANB-GUCA1A, GNAT2, SHANK2, TBCC, MERTK, PACSIN1, MYO7A, PDE6G, IFT57, PCDH15, SPTBN2, RDH11, RGR, GNGT1, GNGT2, SAG, SNAP25, GNB1, PRPH,
PITPNM1

Set: PMC8961674-Table4.XLSX-photoreceptor genes-Gene HS MAP3K14
Study: PMC8961674
